Organism: Saccharomyces cerevisiae S288C
Source: Gene Ontology annotations
Aspect: cellular component
Evidence codes: EXP inferred from experiment; HDA high-throughput direct assay; IBA biological aspect of ancestor; IDA direct assay; IEA electronic annotation; IMP mutant phenotype; IPI physical interaction; NAS non-traceable author statement; TAS traceable author statement

Genes annotated directly (194):
- AFI1: is active in, IBA | located in, IDA PMID:18397879
- AIM44: is active in, IMP PMID:23468594 | located in, HDA PMID:14562095; HDA PMID:22842922; IDA PMID:23468594; IDA PMID:24451263; 2 more
- AIP5: located in, IDA PMID:31699995; IDA PMID:41065574; IEA
- AKL1: located in, HDA PMID:14562095; HDA PMID:26928762
- APL1: located in, HDA PMID:26928762
- APL3 (Apl3p): located in, IDA PMID:19458192; HDA PMID:26928762
- APS2: located in, HDA PMID:26928762
- ARF3: located in, IDA PMID:17786213
- AVL9: located in, HDA PMID:26928762
- AXL1: located in, IDA PMID:12176366; IEA
- AXL2: located in, IDA PMID:15282802
- BCK1: located in, HDA PMID:26928762
- BEM1: located in, IDA PMID:11927541
- BIL1: located in, HDA PMID:14562095; IDA PMID:23671312; IEA
- BNI1: is active in, IBA | located in, IDA PMID:11154270; IEA
- BNI4 (Bni4p): located in, IDA PMID:15282802
- BNI5: located in, IDA PMID:12215547; HDA PMID:22842922; EXP PMID:25971666; IEA
- BNR1: is active in, IBA | located in, IDA PMID:38656798; IDA PMID:9774458; IEA
- BOI1 (Boi1p): located in, IDA PMID:12097146; HDA PMID:22842922; IEA
- BOI2: located in, IDA PMID:12097146; IEA
- BSP1: located in, IDA PMID:12606027
- BUD14: located in, IDA PMID:11452010; NAS PMID:24828508
- BUD2: located in, IDA PMID:10444589; HDA PMID:14562095
- BUD3: located in, IDA PMID:12972503
- BUD4: located in, HDA PMID:22842922; IDA PMID:27385335; IEA
- BUD5: located in, IDA PMID:11313501; IEA
- BUD6: located in, IDA PMID:11071900; IDA PMID:23671312; IDA PMID:9247651
- BUD9: located in, IDA PMID:11514631; HDA PMID:26928762; IEA
- BZZ1: located in, HDA PMID:26928762
- CAF120: located in, IDA PMID:25028499; IEA
- CAP1: located in, HDA PMID:22842922
- CBK1: located in, IDA PMID:10970846; IDA PMID:11259593; IDA PMID:11747810; IDA PMID:12196508; 2 more
- CDC10: located in, HDA PMID:26928762; IEA
- CDC11: located in, EXP PMID:25971666; HDA PMID:26928762; IEA
- CDC12: located in, HDA PMID:26928762; IEA
- CDC14: located in, IDA (existence starts and ends during mitotic telophase) PMID:36259662; IEA
- CDC15: located in, IDA PMID:12832486; IEA
- CDC24: located in, IDA PMID:10087263
- CDC28: located in, IDA PMID:12554645
- CDC3: located in, HDA PMID:26928762; IEA
- CDC42: located in, IDA PMID:12455994
- CDC5: is active in, IMP PMID:16763112 | located in, IDA PMID:10594031
- CDC55: located in, IDA PMID:12388751
- CHS2: located in, IDA (existence overlaps mitotic anaphase) PMID:15772160; IDA (existence overlaps mitotic telophase) PMID:8909536
- CHS3: located in, IDA PMID:15470103; EXP PMID:16818716; IDA PMID:28346351; IDA PMID:8909536; 1 more
- CHS7: located in, HDA PMID:22842922; IDA PMID:29405545
- CLB2: located in, IDA PMID:12972503
- CMD1: located in, IDA PMID:1639847; HDA PMID:26928762
- CMR2: located in, HDA PMID:26928762
- CSI2: is active in, IBA | located in, IDA PMID:15282802
- CTS1: located in, IDA PMID:11747810
- CWH43: located in, IDA PMID:11427965
- CYK3 (Cyk3p): located in, HDA PMID:14562095; IDA PMID:21498574; NAS PMID:22623719; HDA PMID:22842922; 1 more
- DBF2: located in, IDA PMID:10984431; IDA PMID:11434459; IEA
- DBF20: located in, IDA PMID:12937277; IEA
- DNF1: located in, HDA PMID:26928762
- DNF2: located in, HDA PMID:26928762
- DSE1: located in, HDA PMID:14562095; IEA
- DSE3: located in, HDA PMID:14562095; HDA PMID:22842922; IEA
- DSE4: located in, HDA PMID:26928762
- EDE1: located in, IDA PMID:11452010; HDA PMID:26928762
- ELM1: located in, HDA PMID:14562095
- ENT1: located in, HDA PMID:22842922; HDA PMID:26928762
- EPO1: located in, IPI with SHS1 PMID:25083872
- EXO70: located in, IDA PMID:18946089; HDA PMID:22842922; HDA PMID:26928762; IEA
- EXO84: located in, IDA PMID:10438536; IEA
- FIR1: located in, HDA PMID:14562095; IEA
- FKS1: located in, IDA PMID:11856368; IDA PMID:8602515
- FLC1: located in, HDA PMID:14562095
- FLO11: located in, IDA PMID:19799621
- GIC1: located in, IDA PMID:9367979; IEA
- GIN4: located in, IDA PMID:9813093; IEA
- GLC7: located in, IDA PMID:11412094
- GNP1: located in, HDA PMID:26928762
- GSC2: located in, HDA PMID:26928762
- GSR1: located in, HDA (existence overlaps mitotic telophase) PMID:38452761
- GTS1: located in, HDA PMID:26928762
- GYL1: located in, HDA PMID:14562095; IDA PMID:15331637; IEA
- GYP5: located in, IDA PMID:15331637; HDA PMID:22842922; HDA PMID:26928762; IEA
- HES1: located in, HDA PMID:26928762; IEA
- HOF1: located in, NAS PMID:22623719; IDA PMID:23468521; IDA PMID:27385335; IEA
- HOS3: located in, HDA PMID:14562095
- HRR25: located in, IDA PMID:14597664; IDA PMID:17461799; HDA PMID:26928762
- HSL1: located in, IDA PMID:10805747; IDA PMID:15282802; IEA
- HSL7 (protein arginine N-methyltransferase): located in, IDA PMID:10490648; IDA PMID:10805747; IDA PMID:11408575; HDA PMID:22842922; 1 more
- INN1: located in, NAS PMID:22623719; IEA
- IQG1: located in, IDA PMID:11082046; EXP PMID:18344988; HDA PMID:22842922; IEA
- KAP104: located in, IDA PMID:19198597
- KCC4 (serine/threonine protein kinase): located in, IDA PMID:15282802; IDA PMID:9925642; IEA
- KEL1: located in, NAS PMID:24828508; IDA PMID:9786949
- KEL2: located in, NAS PMID:24828508; IDA PMID:9786949
- KIN2: located in, IDA PMID:27096577
- KIN4: located in, IDA PMID:16039591; IEA
- KRE6: located in, HDA PMID:26928762
- KSS1: located in, IDA PMID:27400980
- LDB17: located in, HDA PMID:14562095; HDA PMID:26928762; IEA
- LRE1: located in, IDA PMID:23954433
- LRG1: located in, IDA PMID:11447600; HDA PMID:14562095; IDA PMID:23613772; IEA
- LSB3: located in, HDA PMID:14562095
- MKK1: located in, IDA PMID:12361575; IDA PMID:23924898; IEA
- MKK2 (putative mitogen-activated protein kinase kinase MKK2): located in, IDA PMID:12361575; IEA
- MLC1: located in, IDA PMID:10873803; EXP PMID:11082046; IDA PMID:15210731; NAS PMID:15210731; 1 more
- MLC2: located in, NAS PMID:15210731; IEA
- MMR1: located in, IDA PMID:13679573; IEA
- MOB1: located in, IDA PMID:11434459; IDA (existence overlaps mitotic cytokinesis) PMID:11564880; IEA
- MOB2 (Mob2p): located in, IDA PMID:11747810; IDA PMID:12196508; IEA
- MSB1: located in, TAS PMID:10679030; HDA PMID:22842922
- MSB3: located in, IDA PMID:22593206; HDA PMID:22842922; HDA PMID:26928762; IEA
- MSO1: located in, IDA PMID:16030256; HDA PMID:22842922; HDA PMID:26928762
- MYO1: located in, NAS PMID:15210731; IDA PMID:9732290
- MYO2: located in, IDA PMID:8188749; IEA
- NAP1 (histone chaperone NAP1): located in, EXP PMID:18086883; IEA
- NBA1: located in, HDA PMID:14562095; IDA PMID:18086883; IEA
- NCW2: located in, HDA PMID:26928762
- NIS1: located in, IDA PMID:11817649; IDA PMID:27385335; IEA
- OSH2: located in, IDA PMID:11408574
- PAL1: located in, HDA PMID:14562095; HDA PMID:22842922
- PAM1: located in, HDA PMID:14562095; IDA PMID:32491201; IEA
- PAN1: located in, HDA PMID:26928762
- PBS2: located in, IDA PMID:10980703
- PCL1: located in, NAS PMID:14688790
- PCL2: located in, IDA PMID:14688790; IPI PMID:14688790
- PCL9: located in, IDA PMID:17853895
- PEA2: located in, IDA (existence overlaps mitotic M phase) PMID:8909546
- PEF1: located in, IDA PMID:17640275; IEA
- PHO85: located in, IPI PMID:14688790; NAS PMID:14688790
- PIN2: is active in, IBA | located in, IDA PMID:24656818
- PKC1 (protein kinase C): located in, HDA PMID:26928762
- PRM5: is active in, IBA
- PXL1: located in, HDA PMID:14562095; IDA PMID:14767053; IDA PMID:15282802
- RAX1: located in, IDA PMID:14980713; IDA PMID:15356260; IEA
- RAX2: is active in, IBA | located in, IDA PMID:11110666; IDA PMID:15356260; HDA PMID:26928762; IEA
- RCH1: located in, IDA PMID:26832117; IEA
- RDI1: located in, IDA PMID:15108020
- RGA1: located in, HDA PMID:22842922
- RGD2: located in, HDA PMID:14562095; HDA PMID:22842922
- RGD3: located in, EXP PMID:22842922; EXP PMID:32941095; IEA
- RGL1: located in, HDA PMID:14562095
- RHO1: located in, IDA PMID:8195291
- RHO4: located in, IDA PMID:18417612; HDA PMID:26928762
- RSR1: located in, IDA PMID:15282802
- RTK1: located in, IDA PMID:23785265
- RTS1: located in, IDA PMID:12388751; IDA PMID:12636916
- SCS2: located in, IPI with SHS1 PMID:25083872
- SEC1 (Sec1p): located in, IDA PMID:10427089; IDA PMID:11038189; HDA PMID:26928762
- SEC10 (exocyst subunit SEC10): located in, HDA PMID:26928762
- SEC15: located in, IDA PMID:16478783; HDA PMID:26928762
- SEC2: located in, IDA PMID:20493815; HDA PMID:26928762; IEA
- SEC3: located in, IDA PMID:11595741; HDA PMID:22842922; HDA PMID:26928762; IDA PMID:9491896
- SEC4: located in, HDA PMID:26928762
- SEC5: located in, IDA PMID:11595741; HDA PMID:26928762
- SEC6: located in, IDA PMID:19073882; HDA PMID:26928762
- SEC8: located in, IDA PMID:12960429; HDA PMID:22842922; IDA PMID:9491896
- SEC9: located in, HDA PMID:26928762
- SHE1: located in, IDA PMID:17634282; IEA
- SHO1 (osmosensor SHO1): located in, IDA PMID:10980703; NAS PMID:22623719; HDA PMID:26928762; IEA
- SHS1 (septin SHS1): located in, IPI with SCS2 PMID:25083872; IPI with EPO1 PMID:25083872; EXP PMID:25971666; HDA PMID:26928762; 2 more
- SIZ1: located in, EXP PMID:11572779; EXP PMID:11587849; EXP PMID:12761287; EXP PMID:16109721; 1 more
- SKG3: located in, HDA PMID:14562095; HDA PMID:22842922; IEA
- SKG6: located in, IDA PMID:11489916
- SKT5: located in, IDA PMID:15470103; HDA PMID:26928762; IDA PMID:9314530
- SLA1: located in, HDA PMID:26928762
- SLA2 (Sla2p): located in, HDA PMID:26928762
- SLG1: located in, IDA PMID:17761172; IDA PMID:20652590
- SLT2: located in, IDA (existence overlaps mitotic M phase) PMID:12361575; IDA PMID:23924898
- SMI1: located in, IDA PMID:10206705
- SMY1 (Smy1p): located in, IDA PMID:8188749
- SNC1: located in, IDA PMID:20059749
- SPA2 (Spa2p): is active in, IBA | located in, IDA PMID:9214378; IEA
- SPH1: is active in, IBA | located in, IDA PMID:15282802; IDA PMID:9214378; IDA PMID:9443897; IEA
- SRO77: located in, HDA PMID:26928762
- SSD1: located in, IDA PMID:21339329
- SSK2: located in, IDA PMID:12181352; IDA PMID:12857882
- SVL3: located in, HDA PMID:14562095; HDA PMID:22842922; IDA PMID:32491201; IEA
- SWE1: located in, IDA PMID:10805747; IDA PMID:15282802; IEA
- SYP1: located in, IDA PMID:11014808; IDA PMID:19713939; IEA
- TOS2: located in, IDA PMID:11489916; IDA PMID:15282802
- TPD3: located in, IDA PMID:12388751
- TUS1 (Rho family guanine nucleotide exchange factor TUS1): located in, IDA PMID:16763112
- UBP5: located in, IDA PMID:17145966
- VRP1: located in, IDA PMID:9412475
- WSC2 (Wsc2p): located in, IDA PMID:20652590
- YAP1801: located in, HDA PMID:26928762; EXP PMID:9531549; IEA
- YAP1802: located in, HDA PMID:26928762; IEA
- YBR071W: located in, IDA PMID:21777356
- YCK2: located in, IDA PMID:10198058
- YEL1: located in, HDA PMID:14562095; IDA PMID:17786213; IEA
- YNL058C: is active in, IBA
- YPK1: located in, IDA PMID:10825204
- YPT11 (Rab family GTPase YPT11): located in, IDA PMID:12391144; IDA PMID:23427260; IEA
- YPT32 (Rab family GTPase YPT32): located in, HDA PMID:26928762
- ZDS1: located in, IDA PMID:21536748
- ZDS2: located in, IDA PMID:21536748
- ZRG8: located in, IDA PMID:15972461; IEA

Genes annotated directly: located in, IEA (6):
SPR28, GIC2, RCY1, SPR3, MSB4, SNF1

Complexes and other annotated entities (9):
- Adapter complex AP-2: located in, IDA PMID:25346786
- CBK1-MOB2 kinase complex: located in, IDA PMID:11747810
- HICS complex: located in, NAS PMID:22623719
- Kelch-containing Formin Regulatory Complex: located in, NAS PMID:24828508
- Myosin class II complex: located in, NAS PMID:15210731
- PCL1-PHO85 kinase complex: located in, NAS PMID:14688790
- PCL2-PHO85 kinase complex: located in, IPI PMID:14688790
- PCL9-PHO85 kinase complex: located in, IDA PMID:17853895
- SYP1 endocytic adapter complex: located in, IDA PMID:19713939

Further genes annotated to more specific terms (8):
- ACT1 (actin)
- CAP2 (F-actin-capping protein subunit beta)
- DMA2 (ubiquitin-conjugating protein DMA2)
- GRR1 (SCF ubiquitin ligase complex subunit GRR1)
- RGA2 (GTPase-activating protein RGA2)
- TPM1 (tropomyosin TPM1)
- TPM2 (tropomyosin TPM2)
- UTR2 (chitin transglycosylase UTR2)

GO term: cellular bud neck
The constriction between the mother cell and daughter cell (bud) in an organism that reproduces by budding.
Identifier: GO:0005935
Parent terms: is a site of polarized growth; part of cellular bud
Child terms with annotated genes: cellular bud neck contractile ring (14); cellular bud neck septin structure (25); MIH complex (3)
